# ZBTB20 (zinc finger and BTB domain containing 20) (part 2 of 2)

Organism: Homo sapiens
Source: TFLink, small- and large-scale evidence

Targets, continued:
NOSIP, MACROH2A2, AKAP7, DPYSL2, PTPRN, NUDT13, CMC2, NDUFAF1, TXNL4A, WASHC5, H2AZ1, SLC2A4RG, GGH, LYSET, PRR5, MMP16, ACOX3, PPM1J, AK3, RHPN2, DOCK4, POPDC1, TP53I13, CSK, RELCH,
FAM167A, ANKRD40, KMT2B, ARFGAP1, SLK, STARD5, POU2F2, DOC2A, RAC1, CCDC28A-AS1, TMEM144, NMT2, PAOX, ZFPM1, POLR2L, CAPN15, LTBP2, RYR2, FCHSD1, NANS, EMC7, GRK6, CARMIL2, C4orf36, WDR53,
MTF1, RMP64, TCF4, ZKSCAN2, NSD3, NR2F2, SEMA3E, VAT1, NEURL2, STAM, NUBP2, NINJ1, ERC2, ZNF675, DENND1B, ZFP69B, PEBP4, PARP14, SHB, RUVBL2, HCN4, EDC3, FAM222A, ANTXR2, LETM1,
INTS6, FBXO31, C5orf24, USP27X, ZDHHC4, CC2D1B, MPDZ, GPRIN1, ITPR2, VPS51, SMIM1, PDE4DIP, MIF4GD, CERT1, COG2, DET1, STYX, ATG9A, PTPN23, C22orf39, SNTG2, SNRPD1, MCF2L, NME4, MIS18A,
SUMF1, SPIRE2, ULBP3, EGR1, OCC1, ADGRE2, TBX2, PDLIM2, YAP1, ZDHHC18, PNP, LRRN1, SFR1, PECR, ZNF592, SF3B1, ABCA5, ZNF579, RAD51, TRIM62, PSRC1, COX7C, WDR41, RAB8B, QPCT,
OGDH, DCAF7, RNF168, PPHLN1, JAK1, RNF170, WDTC1, SLC2A8, PPFIA4, LRRC4, TIMM50, NELFA, PLCB3, COL4A4, CHD6, ZFYVE9, CELF1, NPPC, FBXO24, YPEL5, AZI2, VEGFA, AMBN, PRKCD, HAUS8,
CHST2, ZNF613, IGDCC4, DNAJC4, PLEKHA4, GLT8D2, TBC1D14, H2BC4, POLR1D, SNX22, CDH23, MCM10, FBXO32, ISM1, MAP3K10, ZNF821, TNRC18, STK24, THBS3, SLC5A6, TMEM230, GTF2A1, ELK3, MTURN, RPS10,
TRPC4AP, LEMD2, DHCR7, IDUA, ABR, ZSWIM3, ZNF574, ENKD1, DAZAP1, PCID2, ATG5, ANK2, ZNF296, RAB5B, PTAFR, ZNF276, HAX1, HNRNPLL, COMMD10, MARCHF10, SAR1B, SHLD2, FAAP24, GFI1B, SRPRA,
KIAA1958, SATB1, NGLY1, PIPOX, RBM18, CENPN, ZNF75D, HAVCR2, WASHC2C, NPC1, CAMKK2, HNRNPF, SSTR5, ZNF549, EXOSC6, NFKBIZ, SMARCC1, FKBP4, RNF115, SLC25A12, KRT20, PHC2, ACADL, LIMA1, AMER1,
SH3BP2, RASSF1, MAD2L1BP, PTGES3L, SPAG4, RPL37, MRPL57, NR1D2, ITGB5, CNNM2, IL10RB, DUSP14, C16orf86, GSK3B, TMTC1, PPA1, NRN1, AP1S2, ATXN7L2, ADARB1, RUFY3, UNC50, TDRD3, DAXX, GFRA1,
STK32B, SARAF, RAD54L, VMAC, AMIGO2, APOO, SCAMP2, CLN3, HPSE, SEPHS1, LTBP4, FASTKD4, VPS39, GALNT12, TEAD3, MRPS5, ZNF398, EXTL2, NEBL, ATL2, PYGL, ACOT7, HECTD4, USP28, USP45,
GINS2, CHMP2A, MTHFR, RFESD, EHD3, BRCA1, SEL1L, TRMT10A, BAHCC1, POLR3C, CDO1, SEC14L2, ZBTB44, WHRN, BORCS8, RHOT1, SMC1A, OLIG1, GPC4, FOXI3, HYI, PSMA1, BUD13, TRAPPC14, TUBA4A,
ZNF784, SLC39A14, WAPL, RAMP1, PTPRM, TUBE1, RMDN1, UTP20, ICAM4, PARP12, SLC16A2, CABLES1, NUP133, AIG1, NSMCE4A, MED13, ARHGEF39, RAB11A, COX10, DLD, CD47, PTCH1, MON1A, DNAI3, C18orf21,
KMT2C, ZBTB26, ACTN3, XPO4, RP9, GOPC, PTPN14, WWC1, IKZF2, CPVL, C16orf95, CLCN7, NKAIN4, FGF2, CRELD2, HLCS, TMEM150C, POP1, RADIL, ERMARD, UHRF1, ACAT1, PRDM15, RPS6KA4, ELAVL1,
SLC25A23, HVCN1, CDHR2, ZNF548, COL6A2, EMX1, PEDS1, ZFP90, ANKRD28, CANX, ABHD12, TFAP4, SEMA6D, ZNF775, HIRA, STMND1, SSH1, ABRACL, KGD4, ELP2, CALCOCO1, TRPC3, CDC26, COL26A1, ZNF569,
RAI1, PDE4A, SUV39H1, TMEM59, PREX1, CYP4X1, TTI2, ZNF490, ZFAND6, ANKRD17, CAPN14, SH2D7, GOLGA3, LYNX1, HRAS, ZNF704, CTTNBP2NL, ZCCHC2, NUB1, JTB, HINT2, CFAP184, QPCTL, SGK3, PGAM5,
COP1, NIBAN1, NCOA4, PRR3, ZNF83, CIRBP, TMED5, NLRP14, ATIC, MIB2, KCMF1, COL13A1, PAFAH2, BAG5, IMP3, WDR83, ITGA1, ATXN7, ZNF641, CMTM3, VARS1, SRSF11, NR2F6, EPHB6, MOB3A,
TRAK2, GPATCH11, MLKL, HDLBP, RBBP7, TBKBP1, XPO6, HEYL, ZNF865, GLT8D1, DUSP28, ZFHX4, ANKHD1, KDM7A, IER5, GBX1, CRTC3, RSRC1, ZNF114, CTSA, SDR39U1, EZH2, SPTSSB, GFOD1, TMEM69,
CFAP99, KATNIP, PA2G4, HM13, CCDC85C, ZNF608, SEPTIN1, NTRK3, NME1, EIF4E2, ASIC1, HMGB1, HLA-DPB1, ECH1, MYADM, STKLD1, RXFP4, ITPRIPL2, SGF29, CAPN7, ARL13B, GCFC2, HSCB, EFCAB13, UBE2M,
MAEL, SEMA6A, PLCH1, TCP11L1, NIPSNAP2, BEGAIN, ME2, NUDT22, UCKL1, CRAT, ADA, MSI2, TP53INP2, EEF1D, CPEB4, ETV4, S100A2, KAZALD1, MRPL24, SLC7A8, GRAMD2B, OTUD5, NFKBID, PER2, AIMP2,
ADGRG2, TRIM32, FAM20C, LHFPL2, HDAC6, SCN1B, APBB3, BAP18, MLF2, SPRYD4, ING1, PWP1, XXYLT1, WBP1L, ARV1, TFE3, DPEP1, NOP9, PRKAR2B, STAT3, RUSC1, SPTSSA, ENTPD4, USP3, KCNK13,
PIMREG, CEP131, FIGN, PARD3B, C15orf61, DAP, TUBA1A, MRPL39, PITX1, CCDC28A, PGBD4, ALDH4A1, MITF, KMT2A, COL4A3, PRKD3, MVP, H2BC18, TRIM52, EPB41L2, ZDHHC9, DNAJC19, SLC25A40, LGR4, CLDND2,
BRCC3, ZNF70, SLCO2A1, BIN1, BZW1, COQ10A, ZNF576, ALG2, CFDP1, GFRA2, DECR2, CLASRP, RHBG, CAMK2G, MED23, CABIN1, ZBTB8A, GPR158, SIPA1L3, PCK2, EBAG9, MED7, ANO6, FBXW7, NICOL1,
RUNX1, CADM4, TMEM97, USP44, TTLL12, CDC73, AK5, NUMA1, ARID1B, LCA5, RAB10, SMO, CACNA2D1, MAN2A1, PIGO, ARID2, KCNQ2, KANTR, PIGQ, ADHFE1, CCDC91, BOC, TPPP, NDRG4, METRNL,
CDK12, LDLR, ETS1, NPHP3, SEC31A, DBP, PIGU, ENAH, DNAJC28, EGLN2, MGAT4A, CDV3, CCDC18, CNN3, TICRR, TANGO2, LMO4, EGLN1, CD276, RWDD3, SURF4, CFAP36, GPANK1, ITGB3BP, CEP135,
FANCG, NREP, ATP6V1E2, ANKRD20A8P, SBK1, CEBPG, RPP21, BSCL2, AGAP3, ZNF615, NEK9, ITPKC, VPS26B, CAPRIN2, HIGD1A, MTMR10, NDUFC1, SOD2, STOML2, KLHL36, AGTPBP1, CSKMT, ADCY9, TMOD1, BRMS1L,
GTF3C2, UQCRC2, BLOC1S6, MAPK4, LMNTD2, LRP2, PBX3, ASTN1, DVL2, DPH5, PPP1R9B, DGCR8, PRMT1, DNAJC21, TSPAN5, TAP2, PRPF8, NUBP1, NBEAL2, MPP1, ZBTB20, ONECUT3, VDAC2, DIRAS2, PDZD2,
POC1B, ILDR2, TSHZ2, NDUFAB1, RPS9, REPS1, FAM221B, B3GNT8, UVSSA, PIDD1, MFHAS1, MAPK12, BIVM, KIF26A, STMN3, SLC39A11, TSC22D1, STAU1, CPSF1, EPHB4, ZBED8, ARL2, LSR, FAAP20, GCC1,
ZNF710, RHBDF1, RPS6KL1, NCOA5, THOC3, NOTCH2NLA, TCF7L2, CDH15, AP2M1, ARHGAP44, HS6ST1, EIF4E3, DIXDC1, LAMA4, COL6A1, RBKS, REXO5, ATAD3B, C2CD4C, CDKN2C, ALDH1B1, DYM, DCUN1D4, NKIRAS2, GTF2F2,
BNIP3L, CARINH, HAS3, ADK, MED28, LIMS2, SLC71A3P, THEM4, APOC1, TBC1D7, RILP, BLTP3B, TMEM145, JARID2, UBE2S, PDCD2L, DENND4A, MIEF2, NARS2, ARL10, ACSL6, FAIM, RET, BCL6, RIT1,
ITIH5, CWF19L1, DLX3, ALDH3A2, PARP3, AP2S1, CRYAB, NDUFS3, SLC16A6, POM121L2, ZNF286A, PSMG4, PRPF6, GLCCI1, DMAC2L, SULT1C4, PGAP4, TMEM254, RPLP1, SDC1, TBPL1, SLC39A8, SYN3, MAP1A, UGCG,
RAD54B, SAC3D1, DPP8, CCNE1, DHX32, HERPUD1, C19orf38, YAE1, CHST10, C17orf58, ATN1, ZFHX2, G2E3, TET2, CORO1A, PDHX, MSL3, CEP57, ZNF768, CARS2, UBE2E3, PLEC, NUDCD1, KIAA1586, STX18,
TGFB1I1, SRP54, RUNX3, THAP11, SMG8, RBBP5, CDKN1A, PEMT, EEIG1, FBXL20, ZNF860, CREB1, IRF4, C8orf44, PREP, NUS1, MAEA, RIMKLB, KIF17, GAD2, ZNF786, LRRFIP2, DAAM1, CHLSN, DNMBP,
PDF, ARRDC2, NECAB2, RGS10, SF3A3, EBF3, ATG4B, FOXO1, TAF4, VPS53, TRMT9B, ZNF827, EEPD1, POMT2, BAZ1B, SHOX2, SHROOM3, CLP1, SOX13, CAT, THAP1, ZSWIM5, IL20RA, ZBTB3, RIDA,
AKAP11, PRKCA, VCP, IL17D, ZHX2, B4GALT2, ZFP69, PCBP2, CTTNBP2, PCTP, NPAS3, EPB41L4B, FANCC, WNT9B, XKRX, POLI, PLXNC1, NR4A2, PTPN6, CAPZA1, FBXO4, LENG1, CEP89, PMEL, HES6,
CAPN2, MERTK, KBTBD8, TMC2, TSC22D3, PON2, ST7, HOMER2, ZNF577, MARCHF6, RBMX, RCAN1, SYT5, SIK2, CARD10, KIAA1191, CSTPP1, JMJD8, QSOX1, AKTIP, DNAH7, SNX12, CD63, GALNT11, MFAP3L,
CLTA, KCNJ3, PAX9, NSMCE2, NUCLEOLIN, KCNV1, BMPR1A, CACNA1G, ZNF81, BLK, PSG4, LZTS2, TLCD3A, HBP1, CNN2, PHF1, AKR1D1, GREB1L, EBF2, LDLRAD3, AZGP1, NUFIP2, RHOBTB1, CRYBG2, GTPBP4,
ZNF688, GTF2B, MCMBP, TBC1D2B, RCAN2, PLSCR3, ARNT2, PEX3, FNDC5, CENPBD1P, ZNF862, KRIT1, FNIP2, CABP1, SIM1, NCAPG2, NFIB, EBF4, WTIP, MRPL11, PRELID1, TMEM200B, UNC119B, ZC3H11A, CD247,
METAP2, CDC42EP1, COA1, JMJD4, TRIM41, C1GALT1C1, CRYGN, SH3BP1, NR2E3, FCGRT, ASXL2, P2RY2, TPM1, PPM1H, ZNF354B, GM2A, SIK3, MED29, ABCF2, TMTC2, OSBPL6, TRAPPC8, KNDC1, AKT3, GPA33,
CNTNAP2, INPP5A, RBCK1, TWF1, ABTB2, MTUS1, SLC66A1, FZD8, FHOD1, NFKBIE, FLNA, HERC3, MPG, SP2, NUP42, NCAM1, ANAPC10, PLS1, TRIP6, TCEA1, ATF7IP2, WDR11, SYDE2, TFPI2, FKBP10,
SLC4A2, GPC6, DEAF1, SLC4A1AP, MAST4, CENPT, HIPK1, TMEM163, SFT2D3, TTC28, ADCY5, LNPEP, SSH3, IK, ATP5PO, RPGRIP1L, HSPA8, SLC22A15, RNF214, FST, PNMT, MAGED2, SMAD1, CUX1, UTP14A,
PPP2R5C, CCT6A, ANGPTL1, PPP2R2A, ALOX15, FPGS, ZNF605, MRPS28, NUDT3, TZMP1, SMURF2, DOLK, CCDC134, FSTL4, METTL2A, CDK4, PNRC1, CIB4, TRIM39, ANKS3, SPRYD3, TTC4, WNT3A, AXIN2, BAIAP2,
FAM174B, TJAP1, SPHK2, ZNF875, PITPNM2, PITHD1, ACAT2, ADRA1A, COBL, GSTCD, IDH1, TFPT, APH1B, RAP1GAP2, GALT, USP13, TRIM26, ACAP3, RABAC1, PROX1, RAB26, GABARAP, NADK2, TCAF1, HDAC7,
ZNF778, CDPF1, NFYA, TLE5, SETD1A, BARD1, ZSCAN26, UPF3B, PTP4A2, SIDT2, RPS27L, RAD18, INPP5B, LRRC59, SETD2, ASTE1, LIN7B, ERF, ZCRB1, LMTK3, NHLRC4, NFAT5, PLCB4, EOLA1, CAPNS1,
PDE8A, RASL10B, SRD5A1, NFYB, NIPAL1, C14orf93, FBXO27, SLC38A1, BCL7C, ZNF41, PIGN, RRP15, MORF4L2, TBCCD1, STMN1, BCL9L, SYNGR1, KSR2, NOD2, UEVLD, RAB8A, RGS9, TAB2, GRHL3, MGAT4B,
QDPR, DESI2, H3-3A, ZNF639, GATA4, ZNF140, FAM20B, CCN1, RELL2, RAB13, CISD3, SDF2, TP53I3, CDCA7L, TUBB3, MRPL52, RACK1, SUPT6H, SPACA5, HSPG2, CDC42SE2, SOX21, NUBPL, STAG3, DNMT3B,
TMEM106B, ZNF649, OVCA2, EMP3, CKAP4, GASK1A, PTPA, AK6, APP, CAST, KIF13A, SLC6A6, RELL1, CCDC126, OBSL1, MTX1, DNAAF9, ZNF667, SOX2, SLC46A1, CRAMP1, PISD, REST, MRPS16, SEMA3C,
SLC30A5, DSC3, FNBP4, EEF1G, MCRIP2, ZEB1, SNX15, RAB27A, STOX1, RAB4B, ANKRD27, DRAM2, GSTK1, RNF19B, HECTD1, ZNF17, COA5, PALB2, DNM1, INSM1, SAAL1, FOXA1, CCDC24, ZNF701, POLK,
SLC27A3, ARC, BAD, TARBP2, OTUD4, ACTN4, BICD2, DOK4, CLCN6, VMA22, FLYWCH2, HOMEZ, MT1X, MAVS, CTSB, DISP2, FRMD5, SLC38A2, AGPAT1, KIAA1217, HEY2, TCEAL1, SPSB1, C11orf96, CALCRL,
WDR87, ACAN, KRTCAP2, IST1, RBPJ, TENM3, TDP1, ARID5B, MDK, RUFY2, EIF2S3, CYP4V2, KBTBD3, RPA2, INKA2, TAF9, SMOX, VOPP1, WDR18, BCKDK, LZIC, KLHDC4, VGLL4, GJC1, CASTOR1,
COG3, TBK1, PPP6R2, RBM47, B9D1, NAP1L4, ATMIN, SOS2, UGDH, ZCWPW1, MET, GNPAT, PROKR1, BPGM, TBC1D5, ZNF891, ETFB, UCHL5, CALD1, MRPL44, ADAMTSL4, LSM8, ESRP2, CIMAP3, ADRM1,
KLF13, ORC6, PIK3R4, PRR14L, IDS, CRK, RAD52, TIGD1, PCGF2, WNT7A, CHFR, MST1, POLE4, PGM2L1, ATP1A1, NTRK2, KCTD13, ELK4, APBB2, RHEB, ZNF623, RPL38, MCIDAS, TUBGCP3, INSYN1,
GADD45A, HPS6, TYMS, MAN2B2, TMEM33, FAXC, DMAC2, FURIN, GAREM1, ABCB7, CUEDC2, MISFA, MRM3, ZNRF1, DNAJC12, USP54, EXOC6, FAM76B, FBXO36, MB, RMND5B, ZFTA, C19orf81, CAMTA1, MAGOH,
IKBKG, UBL7, ZNF565, TMLHE, HIP1R, MRPS18C, ITPKA, WARS1, ATP5F1A, TBC1D31, KIFBP, NOL8, ITGB4, CACNB4, UBC, SLC25A24, KCNAB1, IER2, PRELID3A, FBXO22, LUC7L, TADA2B, WDR81, SEPTIN2, OSBPL9,
PDK3, VTI1A, EIF3J, CILK1, TBCB, RPL4, CETN3, ARHGDIA, MYOCD, B3GAT1, HAUS2, ZNF749, VDAC1, ACSS1, ADAT2, SCRN2, ARHGAP10, GRPEL2, MSRA, SSU72, SNRK, CEP97, AQP4, IL18R1, ZNF582,
ANKZF1, CEP15, FAM184A, COQ10B, PLXNB1, ITGA5, SEC14L1, ENO1, LEPROT, WDSUB1, EIF3D, EFCAB11, FASTKD3, CTBP2, CHRNB1, RNF150, PGP, SDCCAG8, KCNB1, UBE2L5, PPP2R1B, USP49, MARVELD1, HYOU1, ZNF764,
MICOS13, GPR173, ZPR1, TSR2, REV1, NF2, CLCC1, TSNAX, NEIL3, UGT8, HEXIM1, PRELID2, SCAF4, CRACD, ZNF48, SPIN1, USP31, NUDT2, ZNF765, PANK1, LACC1, PLSCR4, ANKRD10, ABT1, CAGE1,
PLEKHM3, PELI3, SURF2, ENSA, ZNF696, COPS5, ALDOA, CNPPD1, SEC22A, HOOK3, FANCL, ABCA10, LIN9, ZNF497, SNX25, RAB21, SHC1, MYO1C, PRPF19, TSNAX-DISC1, CLEC16A, HMGN1, CIMIP4, MRPL42, GET4,
DNAAF8, DLK2, TMEM181, RHOF, TMEM100, PAF1, ELP3, PLXNA4, ZBTB48, NADSYN1, PHYHIP, CELF2, CCDC9, B3GALT6, PARD6A, PARP1, SPHK1, AP3D1, CBX4, RHNO1, TNPO2, SUSD1, TBL1X, EFNB2, LRCH4,
PLGRKT, UBALD2, ZNF658, SYT4, PHACTR3, TMEM231, TSPAN9, JOSD2, IL34, E2F7, ZNF391, STAT1, MGRN1, ZNF521, PHLDB1, TFAP2C, SFXN2, MTG2, ZNF780A, CAPS2, SEC61A2, KCTD11, FAM86C1P, ALCAM, NACC2,
CCDC137, SQSTM1, THTPA, BSX, USP10, RIMS1, DOK6, TMEM63C, FAM110A, SGMS1, ATP6AP2, BATF3, COQ7, GTPBP6, MXD1, ZNF385B, RRP9, KRT8, SLC36A1, AFF1, SERTAD2, NOL4L, C16orf46, SCGB1D2, CMBL,
RABEPK, ESRRA, VCL, EIF2AK3, SLC35E4, VSTM2A, FAM120B, PPP4C, ZNF76, HMGXB3, FBXO48, DLST, PRDM11, VSIG10, UBE2E1, ADCY3, INTS12, RSAD2, LTBP3, THAP9, CFAP52, CCDC12, LYRM7, BCL2, NELFCD,
SAMD12, APOBEC3C, ANKRD20A4P, ELF1, ST7L, ZNF782, ACTN1, RGS12, NBEAL1, NMNAT1, ZNF239, PLP2, PSMG1, SPATA4, CGRRF1, TMEM102, TMEM116, C8orf76, HAND2, ACVR1B, RCL1, CEP170, KLHDC8B, RSPH1, TRUB2,
NRIP1, EEF1E1, MGLL, LETM2, CDK2, SVIP, DST, CEP41, RTKN, CAMK2D, SIM2, HDAC2, SNCA, VKORC1, FOXM1, EML6, SPAG5, RNF152, ELOVL5, GPRC5C, PHF2, YARS1, STT3B, ZNF416, DAO,
TRPV3, CTIF, CHD9, DLX6, PCSK7, ZNF726, PDXK, GNL1, DCAF15, DUSP15, NEMP2, STK11, DLGAP3, NFIA, GEMIN4, MPPED2, MEF2B, TMEM191B, RPRD1B, SLC36A4, IFT74, BLOC1S2, SLC8B1, TMEM62, ANKS1B,
ADGRV1, KIAA1143, CPT2, GNG10, ENDOD1, ETFBKMT, IFT25, FBXO10, CCR10, SATB2, CRHR1, ZNF527, NTAN1, POLR1C, HCFC2, PLPP5, RPL18, MYH9, RCE1, PARVA, SH3D19, PSTK, NPPB, TSSK6, LRRC28,
PCGF3, TCP11L2, SPTBN4, DENND4C, CCNQ, BMPER, PIGT, IQANK1, AKAP8, DHX36, PLPP3, BAZ1A, RAB3C, ESRRB, TMEM266, SLC38A12, NRG4, PEX7, EYA1, CCNDBP1, HELLS, THRB, FARP1, MKRN1, SGPP1,
EPM2AIP1, ELK1, SAMD13, CHKB-CPT1B, MECOM, ZC3HC1, SLC1A4, STX16-NPEPL1, FGF12, GCLC, ZMYM5, PTBP3, ZNF324B, ZNF334, ZNF761, SUPT7L, AIRIM, DYNLT2, RUNDC3B, HS6ST3, NTHL1, HEBP1, PDS5A, CKS1B, AFG2A,
NT5DC2, PPP6R1, NKIRAS1, ZNF195, TP53BP1, NPAS4, ABCB8, KBTBD4, PNPO, SS18L2, ID4, SPSB3, RBM28, PAQR4, PRRG2, HOXA1, KCTD15, SLC30A7, AKAP19, TLCD4, TRIM46, SF3B5, ATP9B, GPR137, ELMO2,
EIF2B5, B4GALT1, TMC5, TIAL1, PMS2, EDEM2, RFX5, HNF4G, OSBP, BAG4, ZC3H7A, GPR37, PRCP, EPB41L1, TMC6, ZNF26, RASSF5, ATP6V0A2, USP32, TTC23L, APOBEC3D, CRIPAK, ZMAT5, ITGA6, WBP1,
SRGAP2C, MYO15A, TTI1, RERE, GLYR1, S100PBP, SLCO3A1, POP5, ENDOV, PSMD3, ODAD3, ARMC7, TMEM250, PALLD, LRRC8E, PNISR, TOMM40L, HYAL2, CCDC88C, NDUFA2, RNH1, ADPGK, PAX3, TLCD3B, ISOC1,
DNAJC9, MAPKAPK3, SPTY2D1, PSMD9, JKAMP, SLC38A10, PKD2, RBP1, PYGO1, JCAD, ITSN2, SPX, BRD2, TMEM200C, NAA60, FARP2, FAM193A, DBI, ZNF444, PITPNA, TIPE1, CHP1, LYRM9, MLLT6, SDAD1,
GIPC1, EHMT1, PTOV1, SCAMP1, CCND2, APOLD1, GMEB2, CNKSR1, SRGAP3, DDX49, KIAA1671, SPTB, RLIG1, KCTD17, UQCC5, EPB41L3, POLA2, ZNF837, WWTR1, ROCK1, ING5, XPOT, CHMP4A, ANK3, MRPS15,
DUSP5, TRPT1, SREBF2, TMEM121, NSD2, CIAO3, AGO4, NR0B2, DNAI7, C1orf174, TMEM105, CDYL2, MRAS, RTL6, WIPI1, CD82, RRAGD, GTF2H3, CDR2
